Disease: Hemorrhagic Fever, Ebola
Species: Homo sapiens
Database: DisGeNET, all sources
UMLS: C0282687
Class: Disease or Syndrome

Score 0.1 to 0.3 (3):
- SARS1 (seryl-tRNA synthetase 1)
- SARS2 (seryl-tRNA synthetase 2, mitochondrial)
- ERVK-6 (endogenous retrovirus group K member 6, envelope)

Score below 0.1, mostly text-mined (161):
NPC1 ERVW-1 ERVK-20 TLR4 RBBP6 ARHGEF5 TIMELESS HAVCR1 ERVK-32 BST2 GP2 IFNG NEDD4 PLAAT4 STAT1 TNF ANXA5 ATM IFNA1 IFNA13 IFNB1 IL6 IL10 LSAMP PRKRA
BAG3 RIGI LAMP3 CD209 ZNF415 ROBO3 PIKFYVE TPCN2 ACP2 ACTB AGRP ALB CDSN CSF2 DAG1 DPAGT1 EGI EIF5A ESR1 FCGR1A FCGR1BP FOLR1 FOLR2 FOS FOSB
GALNT1 GP5 HLA-A HLA-B HMOX1 HSPA5 HSPD1 IL1B IL4 IL18 IRF1 IRF7 ITPA JUN JUNB JUND KPNA1 KPNA5 LAMP1 LGALS1 NHS PRKN POMC PTPA CCL4
CCL5 SDC1 SFTPD SIGLEC1 STAU1 THBS1 TLR3 TMPRSS2 TOP1 TPI1 TSG101 TYROBP VEGFA VTN XRCC5 USP7 CCDC6 FZD4 RUVBL1 SOCS1 MBTPS1 RAB11A ARTN MYOM2 CD163
SH3BP5 CCL4L2 GTPBP1 ISG15 IRF9 IFITM3 IFI30 MERTK CLEC10A RUVBL2 SEPTIN8 LPAR3 APEX2 HSPA14 NUSAP1 TLR7 TLR9 RETREG1 CPVL CASZ1 VAC14 ZC3HAV1 PELI1 MAVS HAMP
LGR6 SLC25A19 SMYD3 GNPTAB MUL1 FUZ LNPK HM13 RILP NTPCR HAVCR2 DISP1 TIMD4 PRDM6 NLRP3 MRGPRX3 MRGPRX4 RLN3 TRIM6 GPR151 CBLL2 OXER1 ANO6 GPRC6A MRGPRX1
CLEC4G CCL4L1 VHLL MIR155 MIR320A VN1R17P GPR166P MIR196B MIR1246 ECT LINC01672
